# Increased Sarcoma Incidence MP:0002032

Organism: Mus musculus
Source: Enrichr library MGI Mammalian Phenotype Level 4 2024
Set type: genes associated with a phenotype
Resource: http://www.informatics.jax.org/

Genes (48):
- Bub1b (BUB1B, mitotic checkpoint serine/threonine kinase)
- Asxl1 (ASXL transcriptional regulator 1)
- Recql4 (RecQ protein-like 4)
- Wif1 (Wnt inhibitory factor 1)
- Foxn1 (forkhead box N1)
- Ing2 (inhibitor of growth family, member 2)
- Fen1 (flap structure specific endonuclease 1)
- Ranbp2 (RAN binding protein 2)
- Mdm2 (MDM2 proto-oncogene)
- Bub1 (BUB1, mitotic checkpoint serine/threonine kinase)
- Cytip (cytohesin 1 interacting protein)
- Nf2 (neurofibromin 2)
- Trp53 (transformation related protein 53)
- Cdkn2a (cyclin dependent kinase inhibitor 2A)
- Pold1 (polymerase (DNA directed), delta 1, catalytic subunit)
- Kras (Kras proto-oncogene, GTPase)
- Arid4a (AT-rich interaction domain 4A)
- Cdkn2b (cyclin dependent kinase inhibitor 2B)
- Plk1 (polo like kinase 1)
- Smurf2 (SMAD specific E3 ubiquitin protein ligase 2)
- Mad1l1 (MAD1 mitotic arrest deficient 1-like 1)
- Met (met proto-oncogene, receptor tyrosine kinase)
- Lpo (lactoperoxidase)
- Atm (ataxia telangiectasia mutated)
- Rnf8 (ring finger protein 8)
- Srpx (sushi-repeat-containing protein)
- Sptbn1 (spectrin beta, non-erythrocytic 1)
- Trim62 (tripartite motif-containing 62)
- Prkar1a (protein kinase, cAMP dependent regulatory, type I, alpha)
- Prf1 (perforin 1 (pore forming protein))
- Dgkd (diacylglycerol kinase, delta)
- Ifng (interferon gamma)
- Cul9 (cullin 9)
- Atad5 (ATPase family, AAA domain containing 5)
- Lzts1 (leucine zipper, putative tumor suppressor 1)
- Gpx7 (glutathione peroxidase 7)
- Hic1 (hypermethylated in cancer 1)
- Htatip2 (HIV-1 Tat interactive protein 2)
- Smarcb1 (SWI/SNF related BAF chromatin remodeling complex subunit B1)
- Lats1 (large tumor suppressor)
- Pms2 (PMS1 homolog2, mismatch repair system component)
- Apex1 (apurinic/apyrimidinic endonuclease 1)
- Slc33a1 (solute carrier family 33 (acetyl-CoA transporter), member 1)
- Exo1 (exonuclease 1)
- Pinx1 (PIN2/TERF1 interacting, telomerase inhibitor 1)
- Ssbp2 (single-stranded DNA binding protein 2)
- Actb (actin, beta)
- Prdx1 (peroxiredoxin 1)
